Organism: Saccharomyces cerevisiae S288C
Source: Saccharomyces Genome Database phenotype annotations

Genes whose perturbation gives this phenotype (5):
- HPR1 (Hpr1p): null, classical genetics PMID:12395202
- PFK2 (6-phosphofructokinase subunit beta): unspecified, classical genetics PMID:11221662
- VPS5 (sorting nexin 1): null, classical genetics PMID:15254266
- HSL7 (protein arginine N-methyltransferase): null, classical genetics PMID:10407278
- SRB5 (Srb5p): null, classical genetics, sorbitol (1 M) PMID:12395202

Phenotype: resistance to chemicals: normal (caffeine)
Parent terms: is a resistance to chemicals: normal
